# ESR1 (estrogen receptor 1)

Organism: Homo sapiens
Source: ChEA3 tissue library, muscle
Content: genes co-expressed with the factor in samples of this tissue

Co-expressed genes (300):
B3GALNT2, NR3C2, MYPN, PPP2R3A, KIF1B, NEU3, RNF144B, USP24, PPP1R3A, CLASP2, TXLNB, KALRN, USP13, USF3, KLHL31, SAR1B, ATP8A1, ANO5, ZBTB44, NR1D2, PATJ, PLCL2, MYOM2, PRKAA2, PTPN4,
FGGY, PDE4DIP, SLCO5A1, AC013461.1, RASGRP3, SOS2, VWA8, CDKAL1, DAPK2, PCBD2, KPNA4, FBXO40, HERC1, RMND5A, RALGAPA2, FBXW7, SPPL2A, LIMCH1, UBR2, PYGO1, ADCY2, MIA2, MTMR10, ADRB2, LMOD2,
AOPEP, ASB11, NRAP, ZYG11B, MBNL1, UBR3, PPM1A, RPS6KA3, MTMR3, DDI2, PCMTD1, USP25, EGF, PLA2G4C, DENND2C, DTNA, NEB, PPARA, CMYA5, FHIP1A, ATP1A2, TBX15, SOX6, REV1, PDLIM3,
CH17-472G23.4, SFMBT1, SLC16A10, TNKS2, SLC8A3, COL4A3, ASB14, CACNA1S, FAM185A, SLC7A2, USP15, CIPC, CPEB3, ZC3H6, PDE7A, DPP8, BICRAL, THRB, F8, CLASP1, GTF2IRD2B, NEK10, ABCB4, AMY2B, SLC49A4,
UNC13B, HECTD1, ATG14, ETFBKMT, LRRC30, HOMER2, NDUFS1, APPL1, EXOC6, ZXDA, TDRD3, SSH2, MTUS1, NPHP1, SMYD4, FILIP1L, MPP7, ZNF41, TMCC1, WDR7, OTUD7B, ENAM, PER2, SMARCA2, GCFC2,
CLIP1, KLHL24, SIX4, MYOT, ZFYVE9, RNF115, KIAA0408, CEP68, SVIL, PRKCQ, LRRC2, FBXO34, PCM1, SIM1, RP11-766F14.2, EPHB1, KLHL33, N4BP2L2, FSD2, TRDN, KAT2B, PPM1L, KBTBD12, BCL2, PTGR3,
LMOD3, ITGB6, DMD, TPM3, TMEM131L, MYBPC1, ELF2, GHR, ANKRD39, FSD1L, ZXDC, HLF, FEM1A, BOLL, BRD10, AKAP6, VPS13D, FYTTD1, PLCL1, SNX13, EYA4, CNOT4, UBE3A, MRPS30, SP4,
KBTBD2, AGBL1, TENT5C, PPARGC1B, HIVEP2, PER3, CEP85, KIAA0232, ABCC9, ROCK2, ACOX1, TMEM38B, ZFP3, GPHN, TPD52L1, PAIP2B, CACNA2D1, CA3, FHL1, USP38, RALGAPA1, DYRK1A, IKZF2, RBL1, CASQ1,
KCNJ2, ZNF33A, SETBP1, BEST3, TAPT1, AQP4, OXNAD1, JAK2, C1orf21, USO1, PHTF2, SESN1, CLTCL1, USP47, SLC20A2, TOGARAM1, CLCN4, ABCA5, TMLHE, LGALSL, AMPD1, MAP2K6, TACC2, AFF1, PIAS2,
GREB1L, GANC, ZNF680, RPP14, FAF1, CECR2, NXPE3, CEP350, SLC36A2, RAB21, TCP11L2, EXOC4, CEP85L, FAM13C, PTPRB, EPM2A, GPD1L, PPP3CC, CAMK2G, LONRF2, MTPAP, CCSER2, DNAJC16, SLC9A2, BKGD,
MAP4, AC096949.1, ZBTB20, ZNF25, CUL4A, ASB8, ANKAR, RRAGD, VPS13A, PFKM, GTF2IRD2, AKAP9, XIRP2, SHE, USP54, FOXN3, FXR1, PKD1L1, NAA50, ZFX, ECPAS, FBXO3, KIF13A, RP11-345K20.2, TMEM170B,
PDE11A, PALMD, CAB39, SATB1, RBFOX1, TRMT2B, ASB4, ENDOD1, CUL5, PDP1, ZNF780B, TRIM72, HSPBAP1, MYOM3, KLHL8, SLC2A5, SALL4P7, ASB18, KLHL41, CLPX, IKBKB, C10orf71, PTPN3, DTWD2, UBN2
